BGN (Homo sapiens): relations recorded in curated interaction databases

BGN interacts with AGRN (BioGRID) [PMID 29872149]; APOB (BioGRID/HPRD) [PMID 12070165]; APP (BioGRID/HPRD) [PMID 7793988, 19542224]; BMP4 (HPRD) [PMID 15775969]; CCN4 (HPRD) [PMID 11598131]; CHRD (BIND) [PMID 15775969]; COL18A1 (BioGRID) [PMID 19542224]; COL1A1 (BioGRID/HPRD) [PMID 7852349, 19542224]; COL1A2 (HPRD) [PMID 7852349]; COL2A1 (HPRD) [PMID 2059554]; COL4A1 (BioGRID) [PMID 19542224]; COL4A2 (HPRD) [PMID 11259413]; COL6A1 (BioGRID) [PMID 19542224]; DAG1 (HPRD) [PMID 10684260]; DSN1 (IntAct) [PMID 32814053]; ELN (BioGRID/HPRD) [PMID 11723132]; ESRRA (IntAct) [PMID 15883644]; FBXW7 (BioGRID) [PMID 35273678]; HSPB2 (IntAct/BioGRID) [PMID 26465331]; JPH3 (IntAct/BioGRID) [PMID 11145944, 32814053]; LZTS2 (IntAct) [PMID 32814053]; MFAP2 (BioGRID/HPRD) [PMID 11723132]; NUDCD2 (IntAct) [PMID 25036637]; PLA2G1B (HPRD) [PMID 9848887]; PLEKHG4 (IntAct) [PMID 32814053].
BGN interacts with SGCA (BioGRID) [PMID 10684260]; TGFB1 (BioGRID/HPRD) [PMID 8093006, 10383378]; TGOLN2 (BioGRID) [PMID 35696571]; THBS1 (BioGRID) [PMID 19542224]; TLR2 (IntAct) [PMID 24480070]; TLR4 (IntAct) [PMID 24480070]; TNF (BioGRID/HPRD) [PMID 12387878]; VPS29 (IntAct) [PMID 32814053].
BGN is in a complex with BMP4 (CORUM) [PMID 15775969].